Organism: Homo sapiens
Source: Rat Genome Database Pathway Ontology annotations
Evidence codes: EXP inferred from experiment

Genes annotated directly: EXP from SMPDB (16):
AGL, AMY1A, GBE1, GCK, GPI, GUSB, GYS2, HK2, MGAM, PGM1, PGM2L1, PYGL, SI, UGDH, UGP2, UGT2B11

Pathway: glycogen storage disease type III pathway
A type of glycogen disease pathway that involves the glycogen debranching enzyme. There are further subdivisions, to delineate the clinical manifestations.
Identifier: PW:0001994
Synonyms: amylo 1,6 glucosidase deficiency pathway; deficiency of debranching enzyme pathway; deficiency of dextrin pathway; glycogen storage disease pathway, type III
Parent terms: is a glycogen storage disease pathway
